microRNA set: histone H2B ubiquitination
Species: Homo sapiens
Database: miEAA, miRPathDB GO Biological process mature

microRNAs (3):
- hsa-miR-1296-5p
- hsa-miR-6076
- hsa-miR-6797-3p
